coloboma of optic nerve
Caenorhabditis elegans, Alliance of Genome Resources disease annotations

Identifier: DOID:11975
Synonyms: COLOBOMA OF OPTIC DISC; Congenital coloboma of the optic nerve; Morning glory syndrome; Optic nerve coloboma
Parent terms: is a coloboma; is a visual pathway disease
Evidence codes: IEA electronic annotation

Associated genes (1):
- vab-3 (Paired box protein 6 homolog): implicated via orthology, IEA based on PAX6 (Hsa)
